# axon arborization

Organism: Bos taurus
Source: Gene Ontology annotations
Aspect: biological process
Evidence codes: IEA electronic annotation; ISS sequence or structural similarity

The process in which the terminal anatomical structures of an axon are generated and organized into branches of specialised projections, or boutons. An axon is the long process of a neuron that conducts nerve impulses, usually away from the cell body to the terminal branches.

Genes annotated directly (1):
- SSNA1 (SS nuclear autoantigen 1): involved in, ISS; IEA

Identifier: GO:0140060
Parent terms: is a axonogenesis; is a neuron projection arborization
